# Helidonine

Organism: Homo sapiens
Source: Probes & Drugs

Targets (5):
- ALDH1A1 (aldehyde dehydrogenase 1 family member A1): biochemical pActivity 4.4
- LMNA (lamin A/C): biochemical pActivity 4.8
- MEN1 (menin 1): biochemical pActivity 4.4
- CYP3A4 (cytochrome P450 family 3 subfamily A member 4): biochemical pActivity 5.1
- KMT2A (lysine methyltransferase 2A): biochemical pActivity 4.4
